Relations of Homo sapiens PPP6R2 in curated interaction databases, through Pathway Commons

PPP6R2 interacts with ABT1 (BioGRID) [PMID 33961781]; ACAD11 (IntAct/BioGRID) [PMID 28514442, 33961781]; ACSL3 (IntAct/BioGRID) [PMID 24255178]; AIP (IntAct/BioGRID) [PMID 24255178]; ALDH3A2 (IntAct/BioGRID) [PMID 24255178]; ANKRD28 (IntAct/BioGRID) [PMID 18186651, 24255178, 28514442, 33961781, 35271311]; ANKRD44 (IntAct/BioGRID) [PMID 24255178, 26186194, 28514442, 33961781]; ANKRD52 (IntAct/BioGRID) [PMID 24255178, 28514442, 33961781, 35271311]; AP1B1 (IntAct/BioGRID) [PMID 28514442, 33961781]; AP1G1 (IntAct/BioGRID) [PMID 28514442, 33961781]; AP1S2 (IntAct/BioGRID) [PMID 28514442, 33961781]; AP2A1 (IntAct/BioGRID) [PMID 28514442]; AP2B1 (BioGRID) [PMID 34079125]; AP2M1 (IntAct/BioGRID) [PMID 26186194, 28514442]; APP (BioGRID) [PMID 21832049]; ARHGEF2 (BioGRID) [PMID 29089450]; ASPM (IntAct/BioGRID) [PMID 28514442, 33961781]; ATG16L1 (BioGRID) [PMID 37689310]; ATXN1 (IntAct/BioGRID) [PMID 16713569]; AURKA (IntAct/BioGRID) [PMID 23443559, 26186194, 28514442, 32707033, 32989298, 33961781]; CACYBP (IntAct/BioGRID) [PMID 24255178]; CAMK4 (IntAct/BioGRID) [PMID 28514442, 33961781]; CDC14B (BioGRID) [PMID 33961781]; CUL3 (BioGRID) [PMID 35563538]; DCLRE1C (IntAct/BioGRID) [PMID 26186194, 28514442, 31900314].
PPP6R2 interacts with DNAAF10 (IntAct/BioGRID) [PMID 24255178]; DNAJC2 (BioGRID) [PMID 33957083]; DPCD (IntAct/BioGRID) [PMID 24255178]; DUSP13A (BioGRID) [PMID 28675297]; DUSP13B (BioGRID) [PMID 28675297]; DYNC1LI1 (BioGRID) [PMID 28718761]; DYRK2 (IntAct) [PMID 32707033]; EEF1AKMT3 (BioGRID) [PMID 33961781]; EGLN3 (BioGRID) [PMID 26972000]; EMID1 (BioGRID) [PMID 33961781]; EPM2A (BioGRID) [PMID 28675297]; EXTL3 (IntAct/BioGRID) [PMID 28514442]; EZH2 (BioGRID) [PMID 36517590]; FOXD4L6 (BioGRID) [PMID 33961781]; GORASP1 (IntAct/BioGRID) [PMID 28514442, 33961781]; HIF1AN (BioGRID) [PMID 26972000]; HOOK3 (BioGRID) [PMID 28718761]; HSPA12B (BioGRID) [PMID 33957083]; HSPA1A (BioGRID) [PMID 33961781]; HSPA1B (BioGRID) [PMID 33961781]; HSPA7 (BioGRID) [PMID 33961781]; HTT (IntAct) [PMID 32814053]; HYPK (BioGRID) [PMID 23272104]; ILVBL (IntAct/BioGRID) [PMID 24255178]; KRT8 (BioGRID) [PMID 34079125].
PPP6R2 interacts with MARK1 (BioGRID) [PMID 36736316]; MARK2 (BioGRID) [PMID 36736316]; MARK3 (BioGRID) [PMID 36736316]; MOB1A (IntAct/BioGRID) [PMID 24255178, 37536630]; MOB1B (IntAct/BioGRID) [PMID 24255178, 37536630]; MOB3C (BioGRID) [PMID 37536630]; MRPL12 (BioGRID) [PMID 33961781]; MUL1 (IntAct/BioGRID) [PMID 28514442, 33961781]; MYO1D (IntAct/BioGRID) [PMID 28514442]; MYO5A (IntAct/BioGRID) [PMID 28514442, 33961781]; MYO5B (IntAct/BioGRID) [PMID 28514442, 33961781]; MYO5C (IntAct/BioGRID) [PMID 28514442, 33961781]; NAA40 (BioGRID) [PMID 33916271]; NFKBIE (IntAct/DIP) [PMID 14743216, 16769727]; NPAS1 (BioGRID) [PMID 33961781]; NTRK1 (BioGRID) [PMID 25921289]; NUDC (IntAct/BioGRID) [PMID 24255178]; NUP43 (BioGRID) [PMID 37689310]; PFDN2 (IntAct/BioGRID) [PMID 24255178]; PFDN5 (IntAct/BioGRID) [PMID 24255178]; PFDN6 (IntAct/BioGRID) [PMID 24255178]; PFN1 (BioGRID) [PMID 34079125]; PIP (BioGRID) [PMID 33961781]; PLK1 (IntAct/BioGRID) [PMID 19596235, 24255178, 25659891, 26186194, 26291670, 28514442 and 2 more]; PNKD (BioGRID) [PMID 26186194].
PPP6R2 interacts with POLRMT (IntAct/BioGRID) [PMID 28514442, 33961781]; PPP1R12B (BioGRID) [PMID 33961781]; PPP6C (IntAct/BioGRID) [PMID 16769727, 18186651, 20065038, 21187329, 24255178, 27684187 and 4 more]; PPP6R1 (IntAct/BioGRID) [PMID 24255178]; PPP6R3 (BioGRID) [PMID 24255178]; PRG2 (BioGRID) [PMID 26186194]; PRKDC (IntAct/BioGRID) [PMID 20065038, 28514442, 33961781]; PRKN (BioGRID) [PMID 35256949]; RAB40C (BioGRID) [PMID 35512830]; RECQL4 (BioGRID) [PMID 29229926]; RPS6KA2 (BioGRID) [PMID 31678930]; RPS6KA3 (IntAct/BioGRID) [PMID 28514442]; RUVBL2 (IntAct/BioGRID) [PMID 24255178]; SCCPDH (IntAct/BioGRID) [PMID 28514442, 33961781]; SDCBP (IntAct/BioGRID) [PMID 26186194, 26787460]; SH3GLB2 (IntAct/BioGRID) [PMID 24255178]; SLC25A16 (IntAct/BioGRID) [PMID 28514442, 33961781]; SLC26A6 (IntAct/BioGRID) [PMID 28514442]; SLC27A2 (IntAct/BioGRID) [PMID 28514442, 33961781]; SPG11 (IntAct); SRP14 (BioGRID) [PMID 33961781]; TBK1 (BioGRID) [PMID 14743216]; TGOLN2 (BioGRID) [PMID 35696571]; TMEM43 (IntAct/BioGRID) [PMID 28514442]; TNK2 (BioGRID) [PMID 36736316].
PPP6R2 interacts with TRIM25 (BioGRID) [PMID 29117863]; TRIM67 (BioGRID) [PMID 36215168]; TRMT2A (IntAct/BioGRID) [PMID 28514442, 33961781]; TTC1 (IntAct/BioGRID) [PMID 24255178]; TULP3 (BioGRID) [PMID 33187986]; USP10 (IntAct/BioGRID) [PMID 28514442, 29395067, 33961781]; USP49 (IntAct/BioGRID) [PMID 19615732]; WNT10B (BioGRID) [PMID 26186194]; WNT2 (BioGRID) [PMID 33961781]; XPO1 (BioGRID) [PMID 26673895]; ZNF574 (IntAct/BioGRID) [PMID 28514442, 33961781]; ZNF785 (IntAct/BioGRID) [PMID 28514442, 33961781]; ZNRF2 (BioGRID) [PMID 33961781]; ZRANB1 (BioGRID) [PMID 33853758, 35944360]; ZYX (BioGRID) [PMID 34079125].
PPP6R2 is in a complex with ANKRD28 (CORUM) [PMID 14743216]; BTRC (CORUM) [PMID 14743216]; CHUK (CORUM) [PMID 14743216]; CUL1 (CORUM) [PMID 14743216]; IKBKE (CORUM) [PMID 14743216]; NFKB2 (CORUM) [PMID 14743216]; PPP6C (CORUM) [PMID 14743216]; PPP6R1 (CORUM) [PMID 14743216]; REL (CORUM) [PMID 14743216]; RELA (CORUM) [PMID 14743216]; SKP1 (CORUM) [PMID 14743216].